Organism: Homo sapiens
Source: Harmonizome dataset DisGeNET Gene-Disease Associations
Set type: disease
Association: gene-disease associations curated from genetic association studies
Measurement: genetic association by data aggregation from genome-wide association and other genetic association studies

Genes (155):
ACTB, AGRP, AK6, ANXA2, ANXA6, AQP1, ARG1, ARHGEF2, ARMH1, ARTN, ATG5, ATG9A, ATP6V0A1, ATP6V0A2, ATP6V0A4, AURKB, BRD4, CAP1, CASP1, CCL5, CCR5, CD2, CD44, CDK8, CGA,
CHIA, CHIT1, CLEC4D, CLEC6A, CLEC7A, CLU, CNBP, CP, CPS1, CSF2, CYP51A1, DDX56, DNAH8, DNPEP, EBNA1BP2, EPB41L3, EPHA2, ERN1, FAS, FBP1, FCGR2A, FCGR2B, FCGR3A, FCGR3B, FKBP1A,
GLRX3, GNLY, GORASP1, GORASP2, HACD1, HDAC9, HK2, HSP90AA1, HSPA4, HTN3, ICAM1, IFNG, IL17A, IL18, IL31RA, IL33, IL4, IL5, IL6, IL9, IPPK, ITGAL, ITGB2, KLHL41, LAMC2,
LANCL1, LGALS3, LGALS7, LGALS7B, LNPEP, LYPLA1, MAPK1, MBL2, MBTPS2, MID1, MINDY4, MIOX, MLIP, MMP9, MPI, NCR3, NFKB1, NLRP3, PABPC4, PCK1, PITX2, PLB1, PPARG, PRKAA1, PRKAA2,
PRKAB1, PRPF8, PSMD7, PTPRC, PTX3, RABEPK, RCC1, RPS4X, RPSA, S1PR2, SCD5, SERPINB6, SHOC1, SLC30A1, SLC30A10, SLC31A2, SLC35A2, SLC39A1, SLC39A2, SLC6A1, SLC9A6, SLC9B1, SMUG1, SOAT1, SOD1,
SORBS1, SP1, SRM, SRXN1, STAT1, TAP1, TCIRG1, TGFBR1, TNF, TP63, TXN, UBASH3B, UGGT1, UGT1A1, UGT1A10, UGT1A3, UGT1A4, UGT1A5, UGT1A6, UGT1A7, UGT1A8, UGT1A9, VCX, VPS41, VPS45,
WAS, XPNPEP1, XPO1, YAP1, ZFP1

Gene list: Infection By Cryptococcus Neoformans
Link: https://www.disgenet.org/browser/0/1/0/C0010414
